Gene list: vascular endothelial growth factor receptor signaling pathway (GO:0048010)
Species: Drosophila melanogaster
Database: FlyEnrichr library GO Biological Process GeneRIF
Set type: genes linked to the term through PubMed papers that mention both

Genes (12):
- awd (abnormal wing discs)
- dock (dreadlocks)
- dome (domeless)
- Gbp1 (Growth-blocking peptide 1)
- InR (Insulin-like receptor)
- Ptp61F (Protein tyrosine phosphatase 61F)
- Pvf2 (PDGF- and VEGF-related factor 2)
- Pvf3 (PDGF- and VEGF-related factor 3)
- Pvr (PDGF- and VEGF-receptor related)
- sd (scalloped)
- shi (shibire)
- yki (yorkie)
